CAPZA1
Homo sapiens, miEAA, miRTarBase mature

microRNAs (119):
hsa-miR-548a-5p hsa-miR-548aj-3p hsa-miR-548i hsa-miR-127-5p hsa-miR-6722-3p hsa-miR-6716-5p hsa-miR-6727-3p hsa-miR-3919 hsa-miR-548bb-5p hsa-miR-548h-3p hsa-miR-6760-5p hsa-miR-7843-3p hsa-miR-4516 hsa-miR-4519 hsa-miR-548b-5p hsa-miR-613 hsa-miR-548d-3p hsa-miR-8054 hsa-miR-2355-5p hsa-miR-548ae-5p hsa-miR-6133 hsa-miR-1297 hsa-miR-548d-5p hsa-miR-548ab hsa-miR-876-5p
hsa-miR-1909-3p hsa-miR-3688-5p hsa-miR-7-5p hsa-miR-5590-3p hsa-miR-548am-3p hsa-miR-548ak hsa-miR-6129 hsa-miR-4769-3p hsa-miR-1277-3p hsa-miR-3613-3p hsa-miR-5004-3p hsa-miR-203a-5p hsa-miR-6836-5p hsa-miR-4722-3p hsa-miR-624-3p hsa-miR-194-5p hsa-miR-320e hsa-miR-548ac hsa-miR-802 hsa-miR-1264 hsa-miR-26a-5p hsa-miR-548z hsa-miR-548aq-3p hsa-miR-6132 hsa-miR-9-3p
hsa-miR-8082 hsa-miR-4534 hsa-miR-5590-5p hsa-miR-4635 hsa-miR-142-5p hsa-miR-548am-5p hsa-miR-4465 hsa-miR-548l hsa-miR-6878-5p hsa-miR-559 hsa-miR-3646 hsa-miR-6514-5p hsa-miR-548y hsa-miR-548j-5p hsa-miR-1290 hsa-miR-1-3p hsa-miR-9-5p hsa-miR-4510 hsa-miR-548ad-5p hsa-miR-548av-5p hsa-miR-5703 hsa-miR-6885-3p hsa-miR-1252-3p hsa-miR-548h-5p hsa-miR-1272
hsa-miR-548ap-5p hsa-miR-548c-5p hsa-miR-548as-5p hsa-miR-30c-5p hsa-miR-548k hsa-miR-4422 hsa-miR-6817-5p hsa-miR-140-3p hsa-miR-26b-5p hsa-miR-183-5p hsa-miR-4434 hsa-miR-143-5p hsa-miR-6847-5p hsa-miR-3167 hsa-miR-548aq-5p hsa-miR-548ar-5p hsa-miR-548ah-3p hsa-miR-6747-3p hsa-miR-6127 hsa-miR-548w hsa-miR-548ay-5p hsa-miR-548x-3p hsa-miR-6130 hsa-miR-1193 hsa-miR-4274
hsa-miR-6873-5p hsa-miR-548bb-3p hsa-miR-330-3p hsa-miR-548o-5p hsa-miR-6853-3p hsa-miR-6516-3p hsa-miR-3682-3p hsa-miR-548ae-3p hsa-miR-432-3p hsa-miR-4257 hsa-miR-548au-5p hsa-miR-891a-3p hsa-miR-6835-3p hsa-miR-548j-3p hsa-miR-3944-5p hsa-miR-3935 hsa-miR-206 hsa-miR-6770-5p hsa-miR-1206
